Organism: Homo sapiens
Source: Harmonizome dataset DisGeNET Gene-Phenotype Associations
Set type: phenotype
Association: gene-phenotype associations curated from genetic association studies
Measurement: genetic association by data aggregation from genome-wide association and other genetic association studies

Genes (17):
- HERC2 (HECT and RLD domain containing E3 ubiquitin protein ligase 2)
- LEMD3 (LEM domain containing 3)
- LYST (lysosomal trafficking regulator)
- MAGEL2 (MAGE family member L2)
- MITF (melanocyte inducing transcription factor)
- MKRN3 (makorin ring finger protein 3)
- NDN (necdin, MAGE family member)
- NPAP1 (nuclear pore associated protein 1)
- OCRL (OCRL inositol polyphosphate-5-phosphatase)
- PAH (phenylalanine hydroxylase)
- PALB2 (partner and localizer of BRCA2)
- PMPCA (peptidase, mitochondrial processing subunit alpha)
- SKIC2 (SKI2 subunit of superkiller complex)
- SKIC3 (SKI3 subunit of superkiller complex)
- SLC24A5 (solute carrier family 24 member 5)
- SNRPN (small nuclear ribonucleoprotein polypeptide N)
- TP63 (tumor protein p63)

Gene list: Generalized Hypopigmentation
Link: https://www.disgenet.org/browser/0/1/0/C1849923
